Organism: Homo sapiens
Source: Enrichr library Rummagene signatures
Set type: gene sets mined from supplementary tables of open-access papers
Resource: https://rummagene.com/

Labelled down (1458):
A4GALT, AAMDC, ABCB4, ABCB7, ABCG2, ABLIM3, ACADS, ACAT1, ACAT2, ACBD7, ACOX2, ACSF2, ACSS2, ACTG1, ADA, ADAMTS12, ADAMTS7, ADAMTSL3, ADAMTSL4, ADAP2, ADCY6, ADD3, ADGRB2, ADGRB3, ADGRG1,
ADI1, ADK, ADRB1, AFAP1L1, AFAP1L2, AGA, AGAP2, AGFG2, AGTR1, AIF1L, AK7, AKAP1, AKAP5, ALDH2, ALDH7A1, ALKBH7, ALPK1, AMN1, AMOT, AMPH, ANK1, ANK2, ANK3, ANKDD1A, ANKMY2,
ANKRD1, ANKRD13A, ANKRD6, ANLN, ANO4, ANO5, ANP32A, ANP32B, ANP32CP, ANP32E, ANXA6, AOX1, AP1G2, APAF1, APBA1, APBB1, APC2, APLP1, APOC1, APOE, APOO, APOOL, AQP3, ARB2A, ARHGAP19,
ARHGAP20, ARHGAP29, ARHGAP33, ARHGDIB, ARHGEF16, ARHGEF25, ARHGEF39, ARHGEF4, ARHGEF40, ARHGEF6, ARL4A, ARL4D, ARMCX4, ARMCX5-GPRASP2, ARMH4, ARNT2, ARRB1, ARRB2, ARSI, ARSJ, ASCC3, ASIC1, ASPG, ASPM, ASRGL1,
ASS1, ASTN2, ATG10, ATG16L2, ATL1, ATOH8, ATP1A3, ATP8B1, ATP8B2, ATP8B3, ATP9A, AURKA, AURKB, AVPI1, AXIN2, AXL, B3GNT2, BASP1, BCAM, BDH1, BEX1, BEX2, BEX3, BICDL1, BID,
BIRC5, BLM, BLOC1S5, BLVRB, BMERB1, BRCC3, BRMS1L, BRSK1, BRSK2, BSPRY, BUB1, C1QL4, C1QTNF2, C2CD5, CA5B, CA8, CACNB2, CADM2, CADM4, CADPS2, CALB2, CALM3, CALR, CALU, CAMK2N2,
CAMK4, CAND2, CAPN5, CAPN6, CARMIL1, CARMIL2, CARNMT1, CASK, CASP6, CASP7, CAT, CBR3, CBX1, CCBE1, CCDC106, CCDC167, CCDC169, CCDC171, CCDC181, CCDC28B, CCDC69, CCDC80, CCDC85A, CCM2L, CCN1,
CCN2, CCNA1, CCNA2, CCNB1, CCNB3, CD24, CD40, CD82, CD9, CDADC1, CDC45, CDCA2, CDCA3, CDCA7L, CDHR1, CDK1, CDK14, CDK15, CDK18, CDKN2C, CDKN3, CEMIP2, CENPA, CENPB, CENPE,
CENPF, CENPH, CENPI, CEP128, CEP164, CEP20, CEP55, CEP57L1, CERKL, CERS4, CES3, CFAP36, CFD, CFDP1, CGN, CGNL1, CHAF1A, CHD1L, CHD3, CHD5, CHMP2A, CHMP7, CHN2, CHRD, CHRDL1,
CHRM4, CHST13, CHST4, CHST5, CHST6, CHST9, CHSY3, CIB2, CIP2A, CIT, CKAP2L, CKB, CKMT1A, CKMT1B, CLDN23, CLEC11A, CLIC1, CLIP3, CLMP, CLVS2, CLYBL, CMBL, CMSS1, CMTM6, CNR1,
CNTN1, CNTNAP2, COG6, COL13A1, COL16A1, COL25A1, COL4A4, COL4A6, COL5A2, COLEC12, COMMD1, COMMD4, COMMD7, COMMD8, CORO1A, CORO2A, CORO6, COX7B2, CPE, CPLANE1, CPS1, CPXM1, CRABP2, CRACD, CRACR2A,
CREB3L1, CREBL2, CRIP2, CRISPLD1, CRMP1, CSMD1, CSMD3, CSPG5, CSRNP3, CTNNA2, CTSD, CTSH, CTSL, CTSV, CXXC5, CYB5A, CYBA, CYFIP2, CYP11A1, CYP26A1, CYP26B1, DACH1, DACT1, DACT3, DAPK2,
DARS2, DAXX, DBI, DBN1, DBNDD1, DBP, DCHS1, DCHS2, DCLK1, DCLRE1B, DCPS, DCTN1, DCTN6, DDAH2, DDN, DDRGK1, DENND2A, DENND2B, DENR, DEPDC1, DEPDC1B, DEPP1, DGCR6, DGCR6L, DGKA,
DGLUCY, DHFR, DHFR2, DHRS13, DIPK1B, DISC1, DIXDC1, DKK3, DLG3, DLG4, DLGAP3, DLGAP5, DLK2, DLL1, DNA2, DNAJC22, DNM1, DOCK8, DOK4, DOK6, DPEP3, DPF3, DPP4, DPYD, DPYSL2,
DPYSL5, DRAP1, DRAXIN, DRC8, DRP2, DSE, DSN1, DTWD2, DYNC1I1, DYSF, DZIP1L, E2F2, E2F8, EBF1, EBI3, ECH1, ECI2, ECM1, ECSCR, ECT2, EDIL3, EDNRB, EEF1A2, EEIG2, EFCAB8,
EFEMP1, EFNA1, EFNA3, EFNA4, EFNB3, EFR3B, EGFL7, EGFLAM, EID1, EIF4E3, ELAPOR1, ELAVL2, ELFN2, ELMOD1, ELOA, ELOVL2, EMID1, EMP3, ENDOD1, ENO2, ENPP1, ENTREP2, EPB41L1, EPHB2, EPHB6,
EPOR, EPS8L1, ERBB4, ERCC3, ERCC6L, ERG, ETAA1, ETFDH, ETNK2, EVL, EXOC2, EXOC6, EYA1, EZR, F11R, F12, F2R, F3, FADS1, FAM114A1, FAM114A2, FAM168A, FAM169A, FAM171A2, FAM50A,
FAM81A, FAN1, FANCD2, FANCE, FANCL, FAR2, FAT3, FBLN1, FBLN2, FBLN5, FBN2, FBXO2, FBXO43, FBXO44, FBXO45, FCGRT, FDFT1, FDPS, FDXR, FECH, FGFBP3, FGFR3, FGFR4, FHIP1A, FHOD3,
FKBP10, FKBPL, FLT1, FLT3, FLT4, FLVCR2, FNBP1, FNBP1L, FNDC4, FOXO6, FOXP2, FPGT, FREM1, FREM2, FRMD3, FRMD4B, FRMD5, FRY, FST, FSTL1, FSTL3, FTCD, FTH1, FUOM, FUT9,
FZD1, FZD2, GABRA3, GABRQ, GALM, GALNT10, GALNT11, GALNT12, GALNT13, GALNT16, GALNT6, GAMT, GAP43, GAS2L3, GBP1, GBP2, GBP3, GCHFR, GCNT1, GCNT3, GCOM1, GDA, GDF7, GDNF, GDPD5,
GFI1, GGH, GINS1, GJA1, GJC1, GK5, GLI1, GLIPR2, GMDS, GMPR, GNAL, GNAO1, GNAQ, GNAZ, GNE, GNL1, GPC5, GPER1, GPLD1, GPM6A, GPM6B, GPR137C, GPR158, GPR161, GPR162,
GPR19, GPRASP1, GPRASP2, GPSM3, GRAMD1C, GRAMD2B, GRB14, GRIPAP1, GRK3, GRK5, GSDME, GSTM4, GSTP1, GTF2F2, GTSE1, GUCA1B, GUCY1B1, H1-2, H1-3, H1-4, H1-5, H2AC12, H2AC21, H2AC4, H2AC7,
H2AC8, H2BC11, H2BC13, H2BC18, H2BC5, H3C13, H3C14, H3C15, H3C2, H4C1, H4C11, H4C12, H4C13, H4C14, H4C15, H4C16, H4C2, H4C3, H4C4, H4C5, H4C6, H4C8, H4C9, HAUS1, HDAC1,
HDAC3, HDGF, HEATR5A, HECW1, HES7, HFE, HFM1, HID1, HIRIP3, HJURP, HKDC1, HLTF, HMG20B, HMGB2, HMGB3, HMGCS1, HMGN1, HMGN5, HMMR, HMX2, HNF4G, HNRNPA3, HNRNPC, HNRNPCL1, HNRNPCL2,
HNRNPCL4, HNRNPDL, HOATZ, HOXC4, HOXC8, HOXD11, HPCAL1, HPCAL4, HPF1, HPS3, HPSE, HRH1, HSD17B7, HSD17B8, HSD3B7, HSPA2, HSPB1, HTATSF1, HYOU1, ICAM5, IFI27, IFI27L1, IFI27L2, IFITM2, IFITM3,
IGDCC3, IGFBP4, IGFBP6, IGSF3, IKZF2, IKZF4, IL11, IL17RC, IL27RA, IL4R, IL7R, ILDR2, ILF2, INA, INCENP, INO80C, INSIG1, IQGAP2, IQGAP3, IRAK1BP1, IRF5, ISYNA1, ITGAX, ITGB3, IVNS1ABP,
JADE2, JAG2, JAKMIP2, JDP2, JPH3, KCNC1, KCNC4, KCND1, KCNH2, KCNH5, KCNH7, KCNIP2, KCNIP3, KCNJ12, KCNJ18, KCNJ8, KCNK13, KCNK3, KCNMB4, KCNS3, KCNT2, KCTD14, KCTD19, KCTD9, KDM8,
KHK, KIAA0513, KIF14, KIF15, KIF16B, KIF17, KIF1A, KIF20A, KIF21B, KIF26A, KIF2C, KIF3C, KIF4A, KIF4B, KIF5C, KIF7, KIFC1, KIRREL2, KIT, KIZ, KLF13, KLHDC8B, KLHL14, KLHL4, KNSTRN,
KPNB1, KREMEN2, KRT15, KRT18, KRT8, KRT80, LACTB, LAMB1, LAMC3, LANCL1, LARGE2, LAS1L, LDB2, LDHD, LDLR, LEPR, LETM1, LGALS1, LGI2, LGR4, LHPP, LIMCH1, LIMD2, LIN52, LIN7A,
LITAF, LLGL2, LMNB1, LMO2, LMO7, LMTK3, LMX1B, LNPK, LONRF1, LPAR1, LPCAT2, LPIN3, LRCH2, LRP1, LRP12, LRP2, LRP4, LRP8, LRRC20, LRRC28, LRRC36, LRRC45, LRRC7, LRRC75B, LRRCC1,
LSAMP, LSM4, LSM5, LSS, LTBP1, LYPD6, LYPD6B, LZTS2, MAD2L1, MAGED1, MAMSTR, MANEA, MAOA, MAP1B, MAP3K15, MAP3K8, MAP4K2, MAP7D1, MAPK11, MAPK13, MAPK6, MAPKAPK3, MAPT, MAT1A, MATN2,
MCAM, MCM10, MCM3, MCM6, MCM7, MCRIP2, MDK, ME1, MED30, MEF2C, MESP1, MEX3A, MGAT3, MGAT4A, MGAT4C, MGMT, MGST3, MICU2, MIF, MILR1, MLH1, MLLT11, MLXIPL, MMAB, MMP2,
MMP9, MND1, MNS1, MNX1, MOCS1, MOCS2, MOXD1, MPP1, MPP2, MPP4, MPST, MRAP2, MRAS, MRC2, MRFAP1, MRFAP1L1, MRGBP, MRPS27, MSI1, MSMO1, MSN, MT1X, MT2A, MTHFD1, MTMR11,
MTUS1, MUC15, MVB12B, MVD, MVK, MXD3, MXRA8, MYH10, MYH3, MYH9, MYL4, MYL9, MYLK, MYO18A, MYO1D, MYO5C, MYRF, MYZAP, MZT1, NAALAD2, NAP1L2, NAP1L5, NARS2, NBDY, NBEA,
NCALD, NCAPD2, NCAPD3, NCAPG, NCAPG2, NCAPH, NDC80, NDRG2, NDRG4, NDUFA5, NDUFB6, NDUFS2, NEBL, NECAB2, NEFH, NEFL, NEFM, NEGR1, NEIL3, NEK2, NEK3, NELL1, NES, NEURL1B, NEXN,
NFASC, NFATC4, NHLRC3, NHSL3, NIBAN1, NID2, NIN, NINJ2, NINL, NIPSNAP2, NKAIN3, NKX2-2, NKX2-4, NKX2-5, NLGN1, NLGN2, NLRP1, NLRP2, NLRP7, NME4, NMU, NNT, NOD1, NOL4L, NOTCH3,
NOTUM, NOVA1, NOVA2, NPFFR2, NPM3, NPNT, NRCAM, NRG1, NRG2, NRGN, NSUN7, NTM, NTRK1, NUDT14, NUDT15, NUDT8, NUF2, NUMA1, NUP37, NUP62CL, NUSAP1, NXPH2, NYNRIN, OAF, OAT,
OBSCN, OGDHL, OGFOD3, OGG1, OLFML2A, ONECUT2, OPRK1, OSBP2, OTUB2, OTULINL, P2RY2, P3H2, P3H3, PACSIN3, PAF1, PAFAH1B2, PAFAH1B3, PAGR1, PAK1, PAK3, PALD1, PALM, PALM3, PAQR5, PARD3B,
PARP1, PASK, PATJ, PAX6, PBDC1, PBK, PBX1, PCDH18, PCDH7, PCDH9, PCDHAC2, PCNA, PCOLCE, PCSK1N, PDE4B, PDE8B, PDGFC, PDGFD, PDGFRL, PDHA1, PDHB, PDK2, PDK3, PDP1, PECR,
PEG10, PELP1, PEMT, PEPD, PET117, PEX5L, PGD, PGF, PGPEP1, PHACTR1, PHTF1, PI15, PID1, PIF1, PIK3R3, PIMREG, PIR, PITX1, PKIB, PLA2R1, PLAC8, PLAT, PLAU, PLCB4, PLCG1,
PLEKHA2, PLEKHA7, PLEKHO1, PLK4, PLPPR3, PLXNC1, PLXND1, PMF1, PMF1-BGLAP, PMFBP1, PNMA2, PNMA8A, POF1B, POGLUT3, POLA1, POLE2, POLE4, POLN, POLR2M, POPDC3, POU2F2, POU3F2, PPA2, PPARG, PPFIA3,
PPFIA4, PPIL1, PPL, PPM1E, PPP1R14A, PPP1R14B, PPP1R1A, PPP1R9B, PPP2R2B, PPP2R2C, PRC1, PRDM5, PREX1, PRIM1, PRKAG2, PRKCA, PRKCH, PRKG1, PRMT6, PRPF6, PRPS1, PRRG4, PRRX2, PRSS35, PRUNE2,
PRX, PRXL2A, PSMB6, PSMD1, PSMD7, PSRC1, PTGER2, PTGER3, PTK7, PTMS, PTN, PTP4A3, PTPRH, PTPRJ, PTPRN, PTPRS, PTS, PTTG1, PTTG2, PTTG3P, PTX3, QTGAL, RAB11FIP3, RAB11FIP4, RAB26,
RAB3C, RAB3D, RAB40A, RAB40AL, RAB40B, RAB6B, RABL6, RAD23A, RAD54L, RADX, RAET1E, RAET1G, RAET1L, RALGPS1, RAMP1, RANBP1, RAPGEF4, RAPGEF5, RAPGEFL1, RASGEF1A, RASGRP2, RASSF2, RASSF5, RB1, RBM20,
RBM3, RBM47, RBM6, RBP7, RECQL4, REEP1, REEP2, RERG, RGS17, RGS19, RGS7, RHNO1, RHOU, RILP, RILPL2, RIMKLA, RIMS3, RIMS4, RINL, RIPOR2, RMDN1, RNASET2, RND2, RNF128, RNF157,
RNF212, RNFT2, ROBO1, ROR2, RORB, RPAIN, RPL3, RPL7L1, RPS6KA1, RRP9, RSU1, RTKN2, RTN4R, RUBCNL, RUMY1, RUMY2, RUMY3, RUMY4, S1PR3, S1PR5, SACK1D, SAE1, SALL2, SAP30, SAPCD2,
SART1, SBSPON, SCARA3, SCD, SCFD2, SCG2, SCN1B, SCN2A, SCN8A, SCP2, SCPEP1, SDC1, SDC2, SEC22C, SEMA3E, SEMA3F, SEMA4G, SEMA6A, SEMA6B, SEPTIN3, SEPTIN4, SEPTIN5, SEPTIN6, SEPTIN9, SERGEF,
SERPINB6, SERTM1, SESN3, SFN, SFRP1, SFXN5, SGCB, SGO1, SGSM2, SH3BGRL, SH3BP1, SH3D19, SH3GL2, SH3GL3, SH3KBP1, SH3PXD2A, SH3PXD2B, SHANK1, SHCBP1, SHF, SHISA3, SHLD1, SHOC1, SLC16A12, SLC16A7,
SLC19A3, SLC1A1, SLC20A1, SLC25A20, SLC25A21, SLC25A23, SLC27A2, SLC27A6, SLC2A14, SLC2A3, SLC35D4, SLC36A4, SLC37A4, SLC39A10, SLC39A11, SLC39A14, SLC39A9, SLC40A1, SLC44A1, SLC4A8, SLC71A1, SLC9A2, SLCO4C1, SLIT2, SMARCA1,
SMARCD3, SMC1A, SMC4, SMIM10L1, SMIM20, SMO, SMPDL3B, SMTN, SMYD2, SMYD3, SNAP91, SNCG, SNN, SNPH, SNTA1, SNUPN, SNX14, SNX18, SNX7, SORT1, SOX12, SOX2, SPAG5, SPAG7, SPARC,
SPC25, SPIDR, SPNS2, SPTB, SPTBN4, SPTLC3, SPTSSB, SPX, SQLE, SRGAP2, SRPX2, SRRM3, SRSF12, SSH3, SSTR2, ST3GAL5, ST6GALNAC3, ST8SIA1, ST8SIA4, STAC2, STARD3NL, STARD5, STARD8, STING1, STK17B,
STMN1, STMN3, STON1, STON1-GTF2A1L, STXBP2, SUCLG2, SUDS3, SULT1C2, SUMO3, SUOX, SUPT16H, SYNC, SYNE3, SYNGR1, SYNPO, SYPL2, SYT16, SYT17, SYTL1, SYTL4, TAC1, TACC3, TAF12, TAF15, TAF6,
TANC1, TARS2, TAS2R14, TBC1D16, TBX1, TCEA3, TCEAL1, TCF19, TCF3, TCF7, TDP1, TEAD2, TEC, TECR, TENT5B, TEX19, TGFA, TGFBR1, THBS4, THEMIS2, THRB, THSD1, TIAM1, TIAM2, TIE1,
TIMELESS, TIPE1, TIPE3, TIPIN, TJP2, TJP3, TLE2, TLX2, TM6SF1, TMA7, TMA7B, TMC6, TMEM117, TMEM121, TMEM150C, TMEM160, TMEM170B, TMEM177, TMEM25, TMEM255A, TMEM37, TMEM45A, TMEM54, TMEM65, TMEM71,
TMEM74, TMEM74B, TMEM98, TMOD1, TMOD2, TMSB15A, TMSB4X, TMTC1, TMTC4, TMX4, TNFAIP2, TNFRSF11A, TNFRSF1B, TNFSF11, TNIK, TNNT1, TNS1, TNS2, TOP1MT, TOP2A, TP53I11, TP73, TPM2, TPM4, TPX2,
TRADD, TRAF3IP2, TRAK1, TRAM1L1, TRERF1, TRIM2, TRIM6, TRIP6, TRMT112, TRO, TROAP, TRPM4, TRPV2, TSC22D3, TSHZ3, TSPAN13, TSPAN15, TSPAN33, TSPAN7, TTC39A, TTK, TTYH2, TUBA1A, TUBA1C, TUBB2B,
TUBB6, TWSG1, TYMS, U2AF2, UBASH3B, UBE2S, UBE2T, UBE3D, UGT3A1, UGT3A2, ULBP1, ULBP2, ULBP3, UMAD1, UNC13B, UNG, UQCC2, USP18, USP41P, USP5, UST, VASH1, VASH2, VASP, VAT1,
VAV3, VDAC3, VEGFD, VEPH1, VGF, VGLL3, VPS35L, VSIR, VWA1, WDR76, WIF1, WNT5A, WNT5B, XYLB, YBX2, ZBBX, ZBTB17, ZBTB8B, ZDHHC15, ZFAND4, ZFP91, ZFYVE28, ZMYM1, ZNF365, ZNF367,
ZNF385B, ZNF467, ZNF483, ZNF618, ZNF771, ZNF804A, ZNF853, ZWINT

Gene list: PMC8630011-41420 2021 761 MOESM3 ESM.xlsx-down Genes In shSFTA1P-1-gene
Study: PMC8630011
